# SIX4 (SIX homeobox 4)

Organism: Homo sapiens
Source: ChEA3, Enrichr query co-occurrence library
Content: the 300 genes that most often appear with the factor in gene lists submitted for enrichment analysis

Co-occurring genes (298):
SIX1, NCOA3, AURKB, EGR1, HOOK2, BHLHE40, SERPINB8, LRIG1, FOS, PXDN, CCND1, DLEC1, COL1A1, FZD9, DDIT4, ADM, THBS1, CHEK2, VCAN, CCN1, HOOK1, FZD7, SGK1, TXNIP, DDR2,
ID3, CCN2, PHLDA1, CYP1B1, IGFBP5, CDKN1A, CELSR1, SERPINE1, STC2, RRM2, JUN, ID1, ARID5B, MEIS2, NFIB, FOXC1, DUSP12, FANCA, CXCL10, TNC, FN1, CXXC1, PCDH7, FADS1, ENC1,
SOX4, IGFBP3, LOX, WNT5A, VSIG2, IGFBP2, ENAH, TGFBR3, NR2F2, GADD45B, COL5A2, ZFHX3, MYC, ERRFI1, OSER1, MELTF, DUSP6, KLF4, GDF15, PTP4A3, NRP1, AKAP12, NFIA, NR4A2, FBXO32,
MN1, POPDC1, TGIF1, COL3A1, SERTAD4, SLC7A2, TINAGL1, SOCS2, FRMD6, EFNB2, DUSP4, RGS2, EFEMP1, ADAMTS1, VEGFA, EPHA2, KLF6, KLF9, HMGA2, MLF2, BTG2, SLC7A11, SHISA2, ZIC2, CDH2,
COL12A1, GJA1, BMP4, ATF3, PLPP3, PDGFRA, SFRP2, CADPS2, ID2, PLAU, SLC2A1, JUNB, MT2A, ANK1, ACTA2, COLEC11, PKN1, FGFR1, CDK6, PCDHB16, TOP2A, TUBB2B, BCL6, HHAT, DPYSL2,
CITED2, GATD3, BAMBI, EGR2, SLC38A2, LONP1, MKI67, FST, RUNX1, TNFRSF12A, DPYSL3, SERPINE2, TPM1, AHNAK, SULF1, LPAR1, CXCL12, IER3, PMAIP1, ETV4, IRS1, COL4A1, RORA, GPC4, THBS2,
ETV5, FHL2, CXCR4, SFRP1, CTDSP2, CENPF, ARRDC3, PDPK1, NIBAN1, FZD2, ITM2C, EPHA4, SPRY4, DUSP5, HSPB1, PTGS2, COL5A1, PRKCSH, SOX9, FLNC, LAMC1, IRS2, ATP1B1, NUAK1, LEF1,
POLR1G, TFRC, ANGPTL4, KLF2, PLPPR3, ITGB8, STC1, SMIM29, EPAS1, LOXL2, SNAI2, LIFR, SLC7A5, JAG1, SOX2, ZFP36L1, NR4A1, CXXC5, LAMC2, SORL1, SOX11, PMEPA1, CCND2, PRSS23, ZFP36L2,
RGMA, SOCS3, EFNA1, COL1A2, CEMIP2, FOSB, CKB, MEF2C, FOSL2, ETS1, SEL1L3, MAP1B, RHOBTB3, ANKRD1, DDIT4L, BNC2, SEMA3A, IGFBP4, CNTN1, ABCA1, CCNA2, LRP8, TGFB2, MAFB, PAPPA,
MET, ETV1, ASPM, FRAS1, PTCH1, CD44, IRX3, FLRT2, CHD6, CEBPB, EMP1, PLAUR, PLOD2, ANK3, GFPT2, LRIG3, MYB, CTHRC1, TRPS1, CAV1, NAV2, APOE, ZFP36, PGF, TRIB1,
ALDH1A3, ELOVL6, FZR1, CADM1, TIMP3, EGFR, RBM24, PRICKLE1, IGSF3, DHRS3, TNS3, SACK1D, GADD45A, FBN2, PEG10, SERPINH1, COL4A2, COL18A1, NR1D2, MEIS1, LRATD2, MDK, GAS1, FEM1C, RHOB,
CLU, TCF7L2, SDC4, CRABP2, SLIT2, NQO1, FKBP5, TGFBI, KIAA1217, MRTFA, HSPB8, BCAT1, EFNA5, GPRC5A, POSTN, TOB1, TSC22D1, EYA1, BDNF, TRIM2, SPARC, FASN, NR2F1
